Organism: Xenopus tropicalis
Source: Alliance of Genome Resources disease annotations
Evidence codes: IEA electronic annotation

Associated genes (2):
- ift140 (intraflagellar transport 140): implicated via orthology, IEA based on IFT140 (Hsa)
- cilk1 (ciliogenesis associated kinase 1): implicated via orthology, IEA based on CILK1 (Hsa)

Further genes annotated to more specific terms (4):
- ift122 (intraflagellar transport 122)
- ift43 (intraflagellar transport 43)
- wdr19 (WD repeat domain 19)
- wdr35 (WD repeat domain 35)

Disease: cranioectodermal dysplasia
A syndrome that is characterized by characterized by sagittal craniosynostosis and facial, ectodermal, and skeletal anomalies.
Identifier: DOID:0050577
Synonyms: Levin syndrome; Sensenbrenner syndrome
Parent terms: is a autosomal recessive disease; is a ectodermal dysplasia; is a craniosynostosis
Child terms with annotated genes: cranioectodermal dysplasia 1 (1); cranioectodermal dysplasia 2 (1); cranioectodermal dysplasia 3 (1); cranioectodermal dysplasia 4 (1)
